Organism: Homo sapiens
Source: DGIdb

Targets (9):
- HTR1F (5-hydroxytryptamine receptor 1F): agonist; GuideToPharmacology
- HTR1B (5-hydroxytryptamine receptor 1B): agonist; GuideToPharmacology
- HTR2B (5-hydroxytryptamine receptor 2B): agonist; GuideToPharmacology
- HTR1E (5-hydroxytryptamine receptor 1E): agonist; GuideToPharmacology
- HTR2C (5-hydroxytryptamine receptor 2C): agonist; GuideToPharmacology
- HTR1D (5-hydroxytryptamine receptor 1D): agonist; GuideToPharmacology
- HTR1A (5-hydroxytryptamine receptor 1A): agonist; GuideToPharmacology
- HTR2A (5-hydroxytryptamine receptor 2A): agonist; GuideToPharmacology
- HTR7 (5-hydroxytryptamine receptor 7): agonist; GuideToPharmacology

Compound: LY344864
